3'-tyrosyl-DNA phosphodiesterase activity
Candida albicans SC5314, Gene Ontology annotations

Catalysis of the hydrolysis of 3'-phosphotyrosyl groups formed as covalent intermediates (in DNA backbone breakage) between DNA topoisomerase I and DNA.

Identifier: GO:0017005
Parent terms: is a tyrosyl-DNA phosphodiesterase activity
Aspect: molecular function
Evidence codes: IBA biological aspect of ancestor

Genes annotated directly (1):
- CAALFM_C503030WA (uncharacterized protein): enables, IBA
